Relations of Homo sapiens NUDT8 in MSigDB transcription factor motif sets, through Pathway Commons

NUDT8 has its expression controlled by NF1.